TG(20:3(5Z,8Z,11Z)/18:3(9Z,12Z,15Z)/22:4(7Z,10Z,13Z,16Z))
Homo sapiens, Harmonizome dataset HMDB Metabolites of Enzymes

Link: http://www.hmdb.ca/metabolites/HMDB51292
Set type: metabolite
Association: protein-metabolite associations by manual literature curation
Measurement: association by literature curation

Genes (34):
PNLIPRP1, APOA1, CETP, LPL, APOA5, MOGAT2, DGAT1, SLC27A1, CPT2, APOB, LIPE, P4HB, PNLIPRP2, APOA4, LIPA, PNPLA4, APOC3, DGAT2, MOGAT1, CPT1B, CES1, PNPLA3, LIPC, PLB1, PNLIP,
CPT1A, MGLL, LIPF, APOE, LIPG, CD36, CEL, MTTP, MOGAT3
